Disease: Crescendo Transient Ischemic Attacks
Species: Homo sapiens
Database: DisGeNET, curated associations
UMLS: C0751021
Class: Disease or Syndrome

Associated genes (10):
- ADORA1 (adenosine A1 receptor): score 0.30; CTD; 1 papers
- BAD (BCL2 associated agonist of cell death): score 0.30; CTD; 1 papers
- C3 (complement C3): score 0.30; CTD; 1 papers
- CASP9 (caspase 9): score 0.30; CTD; 1 papers
- ILK (integrin linked kinase): score 0.30; CTD; 1 papers
- SOD1 (superoxide dismutase 1): score 0.30; CTD; 4 papers
- SOD2 (superoxide dismutase 2): score 0.30; CTD; 1 papers
- HTRA2 (HtrA serine peptidase 2): score 0.30; CTD; 1 papers
- CYCS (cytochrome c, somatic): score 0.30; CTD; 1 papers
- NDRG2 (NDRG family member 2): score 0.30; CTD; 1 papers
